GO term: double-stranded telomeric DNA binding
Species: Candida albicans SC5314
Database: Gene Ontology annotations
Description: Binding to double-stranded telomere-associated DNA.
Identifier: GO:0003691
Parent terms: is a double-stranded DNA binding; is a telomeric repeat DNA binding
Aspect: molecular function
Evidence codes: IBA biological aspect of ancestor

Genes annotated directly (2):
- RAD50 (MRX complex DNA-binding subunit): enables, IBA
- TBF1 (Tbf1p): enables, IBA
